benzthiazide
Homo sapiens, DSigDB

Evidence: approved drug, ChEMBL activity

Targets (2):
- BAZ2B (bromodomain adjacent to zinc finger domain 2B): Potency 89125.1 nM
- CYP3A4 (cytochrome P450 family 3 subfamily A member 4): AC50 12589.2 nM; Potency 12589.3 nM; Potency 25118.9 nM
